PMC3025434__F1
Homo sapiens, Harmonizome dataset PFOCR Pathway Figure Associations 2023

Simplified overview of the pathways involved in miRNA regulation of gene expression in addiction (Pathway Figure Optical Character Recognition, )

Study: PMC3025434
Link: https://pfocr.wikipathways.org/figures/PMC3025434__F1.html
Set type: pathway

Genes (12):
AGO2, ATF2, BDNF, DROSHA, MAPK14, MTOR, NRP2, PER2, PLAU, RGS4, SEMA4C, STAT4
